paraxial mesoderm morphogenesis
Homo sapiens, miEAA, miRPathDB GO Biological process mature

microRNAs (7):
- hsa-miR-323a-3p
- hsa-miR-18a-5p
- hsa-miR-203a-3p
- hsa-miR-624-3p
- hsa-miR-200a-3p
- hsa-miR-145-5p
- hsa-miR-491-5p
